# regulation of cell migration

Organism: Homo sapiens
Source: Gene Ontology annotations
Aspect: biological process
Further genes annotated only to more specific terms: 905
Evidence codes: IBA biological aspect of ancestor; IDA direct assay; IEA electronic annotation; IGI genetic interaction; IMP mutant phenotype; ISS sequence or structural similarity; NAS non-traceable author statement; TAS traceable author statement

Any process that modulates the frequency, rate or extent of cell migration.

Genes annotated directly (51):
- ABI3 (ABI family member 3): acts upstream of or within, IDA PMID:11956071 | involved in, IBA
- ADGRG3 (adhesion G protein-coupled receptor G3): involved in, IMP PMID:24178298
- AKT1 (AKT serine/threonine kinase 1): involved in, IMP PMID:19934221; TAS PMID:21432781
- AKT2 (AKT serine/threonine kinase 2): involved in, TAS PMID:21432781
- AMOT (angiomotin): acts upstream of or within, IDA PMID:11257124 | involved in, IBA
- BEX4 (brain expressed X-linked 4): involved in, IMP PMID:27512957
- CAMSAP3 (calmodulin regulated spectrin associated protein family member 3): involved in, IDA PMID:27693509
- CEACAM1 (CEA cell adhesion molecule 1): involved in, IDA PMID:16291724
- CYRIB (CYFIP related Rac1 interactor B): involved in, IMP PMID:30250061
- DOCK10 (dedicator of cytokinesis 10): involved in, IDA PMID:18835169; IBA
- ENPP2 (ectonucleotide pyrophosphatase/phosphodiesterase 2): involved in, IDA PMID:1733949
- FLNA (filamin A): involved in, IDA PMID:16291724
- FRMD5 (FERM domain containing 5): involved in, IMP PMID:22846708
- FUT3 (fucosyltransferase 3 (Lewis blood group)): involved in, IMP PMID:27453266
- HACE1 (HECT domain and ankyrin repeat containing E3 ubiquitin protein ligase 1): involved in, IMP PMID:22036506
- KIF14 (kinesin family member 14): acts upstream of or within, IMP PMID:23209302
- KIF2A (kinesin family member 2A): involved in, IGI with TTBK2 PMID:26323690
- KRT5 (keratin 5): involved in, ISS
- LAMA5 (laminin subunit alpha 5): involved in, NAS PMID:23057746; IEA
- LAMB1 (laminin subunit beta 1): involved in, NAS PMID:23057746
- LAMC1 (laminin subunit gamma 1): involved in, NAS PMID:23057746
- LDB2 (LIM domain binding 2): involved in, ISS
- MACF1 (microtubule actin crosslinking factor 1): involved in, IDA PMID:27693509; IEA
- MEAK7 (MTOR associated protein MEAK7): involved in, IDA PMID:29750193
- MGAT3 (beta-1,4-mannosyl-glycoprotein 4-beta-N-acetylglucosaminyltransferase): involved in, IDA PMID:26801611
- MINK1 (misshapen like kinase 1): involved in, IMP PMID:15469942
- MIR21 (microRNA 21): involved in, IGI with RHOB PMID:20460403
- NEXN (nexilin F-actin binding protein): involved in, IDA PMID:15823560
- PARD6B (par-6 family cell polarity regulator beta): involved in, TAS PMID:14676191
- PLEKHG3 (pleckstrin homology and RhoGEF domain containing G3): involved in, IMP PMID:27555588
- PLXNA2 (plexin A2): involved in, ISS; IBA; IEA
- PLXND1 (plexin D1): involved in, ISS; IBA; IEA
- PRKX (protein kinase cAMP-dependent X-linked catalytic subunit): involved in, IDA PMID:17980165
- RAC1 (Rac family small GTPase 1): involved in, IMP PMID:19934221; IMP PMID:22036506; IBA
- RHOA (ras homolog family member A): involved in, IMP PMID:19934221
- RHOB (ras homolog family member B): involved in, IGI with RNAcentral:URS000039ED8D_9606 PMID:20460403
- RIGI (RNA sensor RIG-I): involved in, IDA PMID:19122199
- ROBO4 (roundabout guidance receptor 4): involved in, NAS PMID:15894287
- ROCK1 (Rho associated coiled-coil containing protein kinase 1): involved in, IDA PMID:23093407
- RTN4 (reticulon 4): acts upstream of or within, IDA PMID:15034570
- SERPINE2 (serpin family E member 2): involved in, NAS PMID:2877744
- SLK (STE20 like kinase): involved in, IMP PMID:26818812; ISS; IBA; IEA
- SPATA13 (spermatogenesis associated 13): involved in, IMP PMID:17599059; IMP PMID:19934221
- SRCIN1 (SRC kinase signaling inhibitor 1): involved in, IMP PMID:17525734
- TBCCD1 (TBCC domain containing 1): involved in, IMP PMID:20168327
- TGFB1 (transforming growth factor beta 1): involved in, TAS PMID:19018011
- TMIGD1 (transmembrane and immunoglobulin domain containing 1): involved in, IDA PMID:26342724
- TNC (tenascin C): involved in, NAS PMID:12845616
- TNN (tenascin N): involved in, IDA PMID:17909022; IEA
- TTBK2 (tau tubulin kinase 2): involved in, IGI with KIF2A PMID:26323690
- USP17L2 (ubiquitin specific peptidase 17 like family member 2): involved in, IMP PMID:21448158

Genes annotated directly: involved in, IBA (34):
AMOTL1 AMOTL2 CORT FGF1 FGF10 FGF16 FGF17 FGF18 FGF19 FGF2 FGF20 FGF21 FGF22 FGF23 FGF3 FGF4 FGF5 FGF6 FGF7 FGF8 FGF9 PLXNA1 PLXNA3 PLXNA4 PLXNB1
PLXNB2 PLXNC1 RAC3 SST TMSB10 TMSB15A TMSB15B TMSB4X TMSB4Y

Genes annotated directly: involved in, ISS; IEA (5):
- RCC2 (regulator of chromosome condensation 2)
- ERBB4 (erb-b2 receptor tyrosine kinase 4)
- LMO4 (LIM domain only 4)
- LDB1 (LIM domain binding 1)
- LMNA (lamin A/C)

Genes annotated directly: involved in, IEA (15):
CXCR4, TGFBR1, CRKL, LAMA3, ACVR1B, LAMA4, NOTCH1, ACVR1C, LAMA1, TNR, THY1, LAMA2, EPHA2, PECAM1, TEK

Complexes and other annotated entities (3):
- Laminin-511 complex: involved in, NAS PMID:23057746
- Tenascin-C complex: involved in, NAS PMID:12845616
- Tenascin-W complex: involved in, IDA PMID:17909022

Identifier: GO:0030334
Parent terms: is a regulation of cell motility
Regulates: regulates cell migration
Child terms with annotated genes: regulation of leukocyte migration (209); regulation of endothelial cell migration (234); regulation of epithelial cell migration (65); regulation of fibroblast migration (35); regulation of smooth muscle cell migration (82); positive regulation of cell migration (575); negative regulation of cell migration (363); regulation of neuroblast migration (1); regulation of cell migration involved in somitogenic axis elongation (2); regulation of trophoblast cell migration (17); regulation of wound healing, spreading of epidermal cells (11); regulation of glial cell migration (16); regulation of substrate-dependent cell migration, cell attachment to substrate (3); regulation of cell chemotaxis to fibroblast growth factor (10); regulation of cardiac neural crest cell migration involved in outflow tract morphogenesis (3); regulation of mesenchymal stem cell migration (2); regulation of hematopoietic stem cell migration (2); regulation of metanephric mesenchymal cell migration (4); regulation of neuron migration (38)
